GO term: gamma-delta T cell lineage commitment
Species: Bos taurus
Database: Gene Ontology annotations
Description: The process in which a pro-T cell becomes committed to becoming a gamma-delta T cell.
Identifier: GO:0002365
Synonyms: gamma-delta T lymphocyte lineage commitment; gamma-delta T-cell lineage commitment; gamma-delta T-lymphocyte lineage commitment
Parent terms: is a T cell lineage commitment; part of gamma-delta T cell differentiation
Aspect: biological process
Evidence codes: IBA biological aspect of ancestor

Genes annotated directly (1):
- LOC101905453 (scavenger receptor cysteine-rich domain-containing protein SCART1): involved in, IBA
